microRNA set: PLEKHA6
Species: Homo sapiens
Database: miEAA, miRTarBase mature

microRNAs (50):
- hsa-miR-130b-5p
- hsa-miR-3074-3p
- hsa-miR-593-3p
- hsa-miR-136-5p
- hsa-miR-410-3p
- hsa-miR-4653-5p
- hsa-miR-2054
- hsa-miR-6818-3p
- hsa-miR-4753-3p
- hsa-miR-3921
- hsa-miR-4468
- hsa-miR-485-5p
- hsa-miR-6888-3p
- hsa-miR-154-3p
- hsa-miR-6081
- hsa-miR-3166
- hsa-miR-6873-3p
- hsa-miR-5011-5p
- hsa-miR-412-3p
- hsa-miR-574-5p
- hsa-miR-4768-3p
- hsa-miR-455-5p
- hsa-miR-4714-5p
- hsa-miR-6867-5p
- hsa-miR-7110-3p
- hsa-miR-6817-3p
- hsa-miR-4433a-3p
- hsa-miR-18a-3p
- hsa-miR-3605-5p
- hsa-miR-6728-3p
- hsa-miR-3121-3p
- hsa-miR-377-3p
- hsa-miR-4649-3p
- hsa-miR-6895-3p
- hsa-miR-4652-3p
- hsa-miR-4290
- hsa-miR-190a-3p
- hsa-miR-1279
- hsa-miR-1185-5p
- hsa-miR-3120-5p
- hsa-miR-4743-3p
- hsa-miR-3679-5p
- hsa-miR-1324
- hsa-miR-1277-5p
- hsa-miR-7162-3p
- hsa-miR-8066
- hsa-miR-487a-3p
- hsa-miR-5699-5p
- hsa-miR-3163
- hsa-miR-223-5p
